Relations of Homo sapiens COMMD3 in curated interaction databases, through Pathway Commons

COMMD3 interacts with A4GNT (BioGRID) [PMID 26186194]; AHNAK (IntAct/BioGRID) [PMID 30833792]; ASIC4 (BioGRID) [PMID 33961781]; BANF1 (IntAct/BioGRID) [PMID 30833792]; BAP1 (BioGRID) [PMID 35446349]; BSG (BioGRID) [PMID 26186194]; CCDC22 (IntAct/BioGRID) [PMID 23563313, 26186194, 26344197, 26496610, 28514442, 30833792 and 2 more]; CCDC93 (IntAct/BioGRID) [PMID 25355947, 26186194, 26496610, 28514442, 30833792, 33961781 and 1 more]; CD33 (IntAct/BioGRID) [PMID 26186194, 28514442, 33961781]; CDHR4 (BioGRID) [PMID 33961781]; CFL2 (IntAct/BioGRID) [PMID 30833792]; CNGA3 (IntAct/BioGRID) [PMID 28514442, 33961781]; CNGA4 (BioGRID) [PMID 33961781]; CNKSR3 (BioGRID) [PMID 33961781]; COMMD1 (IntAct/BioGRID/HPRD) [PMID 15799966, 23563313, 26186194, 28514442, 30833792, 33961781 and 1 more]; COMMD10 (IntAct/BioGRID) [PMID 26186194, 26344197, 28514442, 30833792, 33961781, 37172566]; COMMD2 (IntAct/BioGRID) [PMID 26186194, 26344197, 28514442, 30833792, 32296183, 33961781 and 2 more]; COMMD4 (IntAct/BioGRID) [PMID 26186194, 28514442, 30833792, 33961781, 37172566]; COMMD5 (IntAct/BioGRID) [PMID 26186194, 28514442, 33961781, 37172566]; COMMD6 (IntAct/BioGRID) [PMID 26186194, 26344197, 28514442, 33961781, 37172566]; COMMD7 (IntAct/BioGRID) [PMID 26186194, 28514442, 30833792, 33961781, 37172566]; COMMD8 (IntAct/BioGRID) [PMID 21900206, 22939629, 26186194, 28514442, 30833792, 33961781 and 1 more]; COMMD9 (IntAct/BioGRID) [PMID 26186194, 26344197, 28514442, 30833792, 33961781, 37172566]; DDX1 (IntAct/BioGRID) [PMID 30833792]; DENND10 (IntAct/BioGRID) [PMID 26186194, 28514442, 30833792, 33961781, 37172566].
COMMD3 interacts with DPF3 (BioGRID) [PMID 35945219]; ENG (IntAct/BioGRID) [PMID 31540324]; FAM167A (IntAct/BioGRID) [PMID 28514442, 33961781]; FAS (BioGRID) [PMID 34917906]; G3BP1 (IntAct/BioGRID) [PMID 30833792]; GNB1 (IntAct/BioGRID) [PMID 30833792]; HSPH1 (IntAct/BioGRID) [PMID 30833792]; HTT (IntAct/BioGRID) [PMID 25959826]; IL13RA2 (IntAct/BioGRID) [PMID 28514442, 33961781]; INSYN1 (BioGRID) [PMID 33961781]; JOSD2 (IntAct/BioGRID) [PMID 28514442, 33961781]; KIF2B (IntAct/BioGRID) [PMID 28514442, 33961781]; KNSTRN (BioGRID) [PMID 33961781]; LAMP3 (IntAct/BioGRID) [PMID 28514442, 33961781]; MIA2 (IntAct/BioGRID) [PMID 28514442, 33961781]; MOV10 (BioGRID) [PMID 22658674]; MYC (BioGRID) [PMID 29467282]; NFKB1 (IntAct/BioGRID) [PMID 15799966]; NLRP7 (BioGRID) [PMID 33838681]; NUP62 (BioGRID) [PMID 33961781]; ODAD1 (BioGRID) [PMID 33961781]; ODAD3 (IntAct/BioGRID) [PMID 26186194, 28514442, 33961781]; OR13G1 (BioGRID) [PMID 33961781]; PACC1 (IntAct/BioGRID) [PMID 28514442, 33961781]; PIH1D2 (IntAct/BioGRID) [PMID 32296183].
COMMD3 interacts with RELB (IntAct) [PMID 15799966]; REPS1 (IntAct/BioGRID) [PMID 30833792]; RPS15 (IntAct/BioGRID) [PMID 30833792]; SCLT1 (IntAct/BioGRID) [PMID 26638075]; SH3GLB1 (BioGRID) [PMID 26344197]; SPACA1 (IntAct/BioGRID) [PMID 26186194, 28514442, 33961781]; STMN2 (BioGRID) [PMID 33961781]; SULF2 (BioGRID) [PMID 33961781]; TGIF1 (BioGRID) [PMID 33961781]; TNFSF8 (IntAct/BioGRID) [PMID 28514442, 33961781]; TRAF5 (IntAct/BioGRID) [PMID 21988832]; TRIM14 (BioGRID) [PMID 29053956]; TRIM16L (IntAct/BioGRID) [PMID 28514442, 33961781]; TRIM67 (BioGRID) [PMID 36215168]; TRIM72 (BioGRID) [PMID 33961781]; VPS26C (IntAct/BioGRID) [PMID 26186194, 28514442, 30833792, 33961781, 37172566]; VPS29 (IntAct/BioGRID) [PMID 28514442, 33961781, 37172566]; VPS35 (IntAct) [PMID 24980502]; VPS35L (IntAct/BioGRID) [PMID 26186194, 28514442, 30833792, 33961781, 37172566]; WHAMMP3 (BioGRID) [PMID 33961781]; ZNF337 (IntAct/BioGRID/HPRD) [PMID 16169070]; ZNF740 (IntAct/BioGRID) [PMID 30833792]; ZRANB1 (BioGRID) [PMID 35944360].
COMMD3 is in a complex with CCDC22 (IntAct/CORUM) [PMID 14681455, 15799966, 25355947, 28544880, 34943955]; CCDC93 (IntAct/CORUM) [PMID 14681455, 15799966, 25355947, 28544880, 34943955]; COMMD1 (IntAct/CORUM) [PMID 14681455, 15799966, 25355947, 28544880, 34943955]; COMMD10 (IntAct/CORUM) [PMID 14681455, 15799966, 25355947, 28544880, 34943955]; COMMD2 (IntAct/CORUM) [PMID 14681455, 15799966, 25355947, 28544880, 34943955]; COMMD4 (IntAct/CORUM) [PMID 14681455, 15799966, 25355947, 28544880, 34943955]; COMMD5 (IntAct/CORUM) [PMID 14681455, 15799966, 25355947, 28544880, 34943955]; COMMD6 (IntAct/CORUM) [PMID 14681455, 15799966, 25355947, 28544880, 34943955]; COMMD7 (IntAct/CORUM) [PMID 14681455, 15799966, 25355947, 28544880, 34943955]; COMMD8 (IntAct/CORUM) [PMID 14681455, 15799966, 25355947, 28544880, 34943955]; COMMD9 (IntAct/CORUM) [PMID 14681455, 15799966, 25355947, 28544880, 34943955]; DENND10 (IntAct) [PMID 14681455, 15799966, 28544880, 34943955]; VPS26C (IntAct) [PMID 14681455, 15799966, 28544880, 34943955]; VPS29 (IntAct) [PMID 14681455, 15799966, 28544880, 34943955]; VPS35L (IntAct/CORUM) [PMID 14681455, 15799966, 25355947, 28544880, 34943955]; WASHC1 (CORUM) [PMID 25355947]; WASHC2C (CORUM) [PMID 25355947].